Exc L2-3 Linc00507 Dsg3 (id:196)
Homo sapiens, Enrichr library HuBMAP ASCT plus B augmented w RNAseq Coexpression

Set type: marker genes of a cell type
Resource: https://hubmapconsortium.github.io/ccf-asct-reporter/

Genes (100):
AADAT AMOTL2 ANTXR1 APBB2 ARSJ AXL BDNF BICC1 BMPR1B CACNA2D1 CAP2 CDC42BPA CHST3 COL12A1 DCBLD2 DDAH1 DNAH5 DST DZIP1 EDIL3 EFEMP1 EFNA5 EGFR EML1 ENAH
EPHA5 FAM171B FAT1 FERMT2 FGF2 FHOD3 FIGN FRMD6 FSTL1 GLI2 GLRB GNAI1 GNG12 GPR161 GPR176 GPX8 GULP1 HSPA12A IFT81 KIAA1549 KIAA1549L KITLG LARP6 LCA5 LIFR
LIMCH1 LOC105379003 LRRC49 LYPD6 MAGI1 MAP1B MID1 MMP16 MPDZ MYO10 NCKAP1 NFIB NLGN1 NR2F1 NUAK1 PARVA PCDH7 PFN2 PLCB4 PLOD2 PLS3 PRICKLE2 PRKAA2 PRRG1 PSD3
PTK2 PTPN14 PTPN21 PTPRG PYGO1 RAI14 RASAL2 RASSF8 RBFOX2 RND3 SCARA3 SCHIP1 SERTAD4 SPOCK1 TEAD1 TENM3 TGFB2 TJP1 TRAM1L1 TTLL7 TUSC3 WWTR1 YAP1 ZFHX4 ZNF462
